positive regulation of mitochondrial membrane permeability (GO:0035794)
Mus musculus, miEAA, GO Annotations indirect mature

microRNAs (4):
- mmu-miR-124-3p
- mmu-miR-138-5p
- mmu-miR-9-5p
- mmu-miR-758-3p
